# ZNF175 (zinc finger protein 175)

Organism: Homo sapiens
Source: ChEA3 tissue library, urinary
Content: genes co-expressed with the factor in samples of this tissue

Co-expressed genes (299):
ZNF350, ZNF432, ZNF841, ZNF528, MTATP6P19, AC005154.8, ZNF626, SLITRK6, ZNF615, FRG1KP, RP11-550A18.1, RP3-431C21.1, RP11-512G4.1, MTND5P26, MTND2P2, BNIP3P24, SOD2P1, MYBPC1, CAPN9, ZNF708, ZNF91, RP11-255H23.5, RP11-255H23.2, RP11-16O13.1, POF1B,
MTND5P32, RP11-927P21.5, ZNF33BP1, RPL9P30, RP11-269G24.7, RP11-925D8.3, SPDYE16, ZNF836, RP11-493E3.1, HMGN1P16, OR52Q1P, ST3GAL5, RP11-410C4.2, OR5H6, LYPLA1P2, MTCYBP23, CENPUP2, RP11-269G24.8, MTCO3P19, TMEM154, GCNT4, SERBP1P4, RP4-630C24.1, CTD-2542C24.3, RP11-108A14.2,
OR5H8, FSIP2, RP1-27C22.1, RP1-154J13.2, SDR42E1, RP11-829H16.5, DDI2, OR5H2, ZDHHC20, NIPAL2, FRY, OR52E4, INPP4B, IL20RA, DPRXP4, RP11-274B21.1, AC004062.2, BNIP3P25, ATP8B1, RPS3AP23, OR52E5, CROT, OXR1, REL, OR5H4P,
BCAS1, KRTAP5-9, CYP4F22, MTCYBP3, RPL5P16, RP11-30L15.4, MUC2, OR56A1, GPR15LG, RP11-420A21.1, RP11-44F21.4, SLCO6A1, ENTPD3, ZNF600, OR52X1P, TMC7, ZNF613, IRAG2, AGO4, CLCA4, RP3-344J20.3, RP11-511H9.3, MTCYBP32, RP11-162G10.1, AC098592.7,
GAREM1, ZNF577, AC004980.10, SLC38A2, CTD-3066C23.1, KB-1562D12.3, ZNF321P, AC013262.1, BRWD1P3, ARHGAP32, ADAM10, ZNF107, SLC23A2, TBX3, ZNF737, CAB39L, DDX3P1, DGKH, ZNF440, ZNF616, ARL4AP1, RP3-344J20.1, SORL1, OR5BH1P, SNX14,
DENND2D, PPFIBP2, OR52L1, ZNF257, OR52E7P, AC009310.1, RP11-115C21.4, PPP1R11P2, RP13-225O21.5, HECTD2, TET2, ZNF41, HNRNPRP1, AC091492.2, ZNF254, LCOR, SOS1, AHR, RP13-104F24.1, LYPD6B, AP002530.2, RP11-393I2.2, ARL14, BNIP3P40, CRIPTOP5,
ZNF253, CLCN3, PDE10A, SLC20A1, AC005477.1, MAP4K3, CCSER1, ZNF630, TPM3P9, VSIG2, OR11N1P, RP11-108M11.3, IKZF2, RP11-83M16.4, ZNF320, RP11-75A9.3, PSD3, OR1J4, TMEM181, ZNF33A, APOL4, AC091069.1, OR5H14, CYP19A1, RNF128,
RP13-619I2.2, SPIN3, ABRA, SGPL1, OR52L2P, DDX18P1, ZFC3H1, TRAK1, NPAS2, APOL1, ZNF561, RABGAP1L, PRDX2P4, COX6CP14, CTD-2218K11.3, KLF5, NFAT5, MAP4K5, ZNF680, RP11-351O1.3, RP5-1049G16.4, NF1, OR52E6, MTND4P10, ZNF160,
ZNF799, NPEPPS, DHRS2, RPS27P1, SH2D4A, RP11-83M16.3, SPINK1, LNX2, OR13K1P, SESTD1, CTD-2331H12.5, AC074141.3, ATF7IP, PPP1R3C, BTBD16, ZMYM2, COX5BP3, MTND4P32, OR56A4, OMG, HYAL4, RP11-995C19.2, ZNF846, DPRXP3, RP11-507K12.1,
ZNF33B, SPG11, RP11-90P16.1, KB-1562D12.2, ZNF468, KRR1P1, OR13H1, ZNF776, BNIP3P8, AC002429.4, FCRLB, SLC38A1, RP11-332O19.2, OR1AA1P, KRTAP5-7, ACTR3C, RP11-143H17.1, ZNF552, MTND1P32, MAML3, ZNF823, RAB11FIP1P1, ZNF562, ZNF486, RALGAPB,
CYP4Z2P, AC104297.1, ARFGEF3, ZNF493, TC2N, RP11-1070B7.1, ZNF292, SLC68A2P, OR5H7P, KARS1P1, FAM204CP, CYP2J2, SMG1, CTC-493P15.2, RP11-32A1.2, MPZL2, ZNF28, FBXO38, AC008746.5, RP11-420K14.6, OR5AW1P, ZNF439, CTD-2331H12.8, ELAPOR2, ZNF808,
RP11-798G7.4, MINDY2, UBE2V1P1, FABP9, RP11-454F8.2, ZNF43, RP1-95L4.2, OR56A3, TRBV4-3, CMYA5, ZNF614, FSBP, AC013410.1, GJB7, BNIP3P10, RP11-5N19.3, TBC1D30, PCNAP1, SPDYE3, RP11-539G18.1, ARID2, VPS13C, SNX31, DSPP
